# AT1G28160 binding targets (part 2 of 2)

Organism: Arabidopsis thaliana
Source: Plant Cistrome DAP-seq (O'Malley et al. 2016)
Assay: DAP-seq on PCR-amplified, unmethylated leaf genomic DNA
Peaks: 9190
Target rule: peak summit from 1,000 bp upstream to 200 bp downstream of the gene start

Genes with a peak near their start, continued:
AT4G10430, AT4G10500, AT4G10730, AT4G10740, AT4G10950, AT4G11040, AT4G11230, AT4G11270, AT4G11300, AT4G11450, AT4G11655, AT4G11790, AT4G11870, AT4G12240, AT4G12280, AT4G13010, AT4G13030, AT4G13500, AT4G13630, AT4G13710, AT4G13720, AT4G13820, AT4G14100, AT4G14145, AT4G14240,
AT4G14310, AT4G14315, AT4G14820, AT4G14920, AT4G15030, AT4G15242, AT4G15470, AT4G15730, AT4G15810, AT4G15820, AT4G15885, AT4G15890, AT4G15940, AT4G16040, AT4G16215, AT4G16490, AT4G16630, AT4G16710, AT4G16748, AT4G16790, AT4G16900, AT4G16915, AT4G17070, AT4G17080, AT4G17085,
AT4G17540, AT4G17760, AT4G18422, AT4G18460, AT4G18465, AT4G18520, AT4G18530, AT4G19130, AT4G19140, AT4G19150, AT4G19190, AT4G19220, AT4G19390, AT4G19900, AT4G19970, AT4G20030, AT4G20080, AT4G20760, AT4G21660, AT4G21720, AT4G21770, AT4G21780, AT4G21820, AT4G21926, AT4G22090,
AT4G22240, AT4G22350, AT4G22530, AT4G22592, AT4G22720, AT4G23330, AT4G23520, AT4G23540, AT4G23930, AT4G24070, AT4G24090, AT4G24100, AT4G24175, AT4G24840, AT4G24880, AT4G25070, AT4G25386, AT4G25410, AT4G25550, AT4G25580, AT4G25835, AT4G26095, AT4G26310, AT4G26460, AT4G26542,
AT4G26790, AT4G26860, AT4G26870, AT4G26980, AT4G27875, AT4G28005, AT4G28010, AT4G28020, AT4G28025, AT4G28180, AT4G28230, AT4G28290, AT4G28362, AT4G28405, AT4G28430, AT4G28564, AT4G28690, AT4G28990, AT4G29000, AT4G29250, AT4G29270, AT4G29310, AT4G29410, AT4G29415, AT4G29560,
AT4G29700, AT4G30097, AT4G30100, AT4G30150, AT4G30250, AT4G30845, AT4G31010, AT4G31070, AT4G31420, AT4G31810, AT4G31830, AT4G31875, AT4G31980, AT4G32250, AT4G32265, AT4G32270, AT4G32510, AT4G32700, AT4G32785, AT4G33180, AT4G33355, AT4G33370, AT4G33560, AT4G33625, AT4G33670,
AT4G33905, AT4G33930, AT4G33940, AT4G34090, AT4G34265, AT4G34290, AT4G34310, AT4G34360, AT4G34412, AT4G34690, AT4G34910, AT4G35320, AT4G35335, AT4G35380, AT4G35725, AT4G35730, AT4G35850, AT4G35910, AT4G36210, AT4G36520, AT4G36550, AT4G36580, AT4G36680, AT4G36750, AT4G36808,
AT4G36945, AT4G37280, AT4G37380, AT4G37530, AT4G37660, AT4G37895, AT4G38030, AT4G38040, AT4G38090, AT4G38092, AT4G38120, AT4G38140, AT4G38225, AT4G38490, AT4G38552, AT4G38560, AT4G38670, AT4G38810, AT4G38820, AT4G39150, AT4G39160, AT4G39200, AT4G39240, AT4G39404, AT4G39550,
AT4G39590, AT4G39672, AT4G39700, AT4G39720, AT4G39753, AT4G39795, AT4G39930, AT4G39952, AT4G39986, AT4G40040, AT5G01070, AT5G01170, AT5G01175, AT5G01320, AT5G01670, AT5G01710, AT5G01712, AT5G01760, AT5G01780, AT5G01880, AT5G01881, AT5G01910, AT5G01970, AT5G01980, AT5G02025,
AT5G02060, AT5G02090, AT5G02220, AT5G02450, AT5G02615, AT5G02815, AT5G02870, AT5G02960, AT5G03030, AT5G03100, AT5G03285, AT5G03345, AT5G03350, AT5G03380, AT5G03400, AT5G03406, AT5G03460, AT5G03560, AT5G03660, AT5G03930, AT5G04000, AT5G04047, AT5G04160, AT5G04170, AT5G04500,
AT5G04610, AT5G04710, AT5G04750, AT5G04790, AT5G04800, AT5G04885, AT5G04910, AT5G04970, AT5G05240, AT5G05250, AT5G05370, AT5G05450, AT5G05480, AT5G05550, AT5G05710, AT5G05910, AT5G06110, AT5G06120, AT5G06180, AT5G06210, AT5G06280, AT5G06700, AT5G06750, AT5G06755, AT5G06810,
AT5G07090, AT5G07135, AT5G07140, AT5G07225, AT5G07230, AT5G07340, AT5G07650, AT5G07950, AT5G07960, AT5G08055, AT5G08415, AT5G08420, AT5G08650, AT5G08660, AT5G08720, AT5G08770, AT5G08780, AT5G09240, AT5G09380, AT5G09390, AT5G09540, AT5G09560, AT5G09655, AT5G09890, AT5G10060,
AT5G10130, AT5G10340, AT5G10410, AT5G10650, AT5G10700, AT5G10710, AT5G10900, AT5G10910, AT5G10920, AT5G11000, AT5G11230, AT5G11310, AT5G11550, AT5G11620, AT5G11650, AT5G11720, AT5G11770, AT5G11780, AT5G11840, AT5G11850, AT5G11870, AT5G11960, AT5G11970, AT5G11980, AT5G12010,
AT5G13100, AT5G13340, AT5G13350, AT5G13410, AT5G13590, AT5G13600, AT5G13760, AT5G13830, AT5G13920, AT5G14011, AT5G14050, AT5G14105, AT5G14230, AT5G14440, AT5G14450, AT5G14540, AT5G14680, AT5G14700, AT5G14720, AT5G14730, AT5G14790, AT5G14850, AT5G14860, AT5G15060, AT5G15070,
AT5G15190, AT5G15400, AT5G15500, AT5G15510, AT5G16070, AT5G16235, AT5G16300, AT5G16340, AT5G16375, AT5G16410, AT5G16420, AT5G16460, AT5G16810, AT5G16860, AT5G17040, AT5G17070, AT5G17165, AT5G17262, AT5G17350, AT5G17410, AT5G17560, AT5G17570, AT5G17660, AT5G17670, AT5G18180,
AT5G18190, AT5G18200, AT5G18210, AT5G18320, AT5G18340, AT5G18525, AT5G18540, AT5G18661, AT5G19025, AT5G19030, AT5G19050, AT5G19110, AT5G19300, AT5G19350, AT5G19370, AT5G19680, AT5G19840, AT5G19900, AT5G19950, AT5G19960, AT5G20110, AT5G20200, AT5G20430, AT5G20580, AT5G20600,
AT5G20610, AT5G20660, AT5G20790, AT5G20890, AT5G21020, AT5G21100, AT5G21105, AT5G21970, AT5G22070, AT5G22120, AT5G22140, AT5G22150, AT5G22340, AT5G22450, AT5G22620, AT5G22700, AT5G22730, AT5G22870, AT5G23250, AT5G24000, AT5G24130, AT5G24350, AT5G24450, AT5G24460, AT5G24480,
AT5G24490, AT5G24500, AT5G24570, AT5G24690, AT5G25070, AT5G25080, AT5G25330, AT5G25440, AT5G25450, AT5G25754, AT5G25800, AT5G25840, AT5G26110, AT5G26180, AT5G26262, AT5G26330, AT5G26830, AT5G26840, AT5G26890, AT5G27370, AT5G27390, AT5G27400, AT5G27410, AT5G27510, AT5G27606,
AT5G27860, AT5G27970, AT5G27980, AT5G27990, AT5G28040, AT5G28090, AT5G28660, AT5G28750, AT5G32470, AT5G34869, AT5G35604, AT5G35890, AT5G35930, AT5G36960, AT5G37050, AT5G37310, AT5G37840, AT5G38197, AT5G38212, AT5G38220, AT5G38360, AT5G38370, AT5G38520, AT5G38720, AT5G38730,
AT5G38980, AT5G38990, AT5G39000, AT5G39020, AT5G39560, AT5G39570, AT5G39940, AT5G40190, AT5G40250, AT5G40490, AT5G40520, AT5G40530, AT5G40645, AT5G40720, AT5G40860, AT5G40970, AT5G41580, AT5G41940, AT5G41980, AT5G42120, AT5G42200, AT5G42500, AT5G42510, AT5G42560, AT5G42635,
AT5G42765, AT5G42770, AT5G43245, AT5G43310, AT5G43420, AT5G43590, AT5G43680, AT5G43960, AT5G44230, AT5G44330, AT5G44450, AT5G44540, AT5G44760, AT5G45180, AT5G45200, AT5G45210, AT5G45630, AT5G45700, AT5G45740, AT5G45745, AT5G45880, AT5G45910, AT5G45920, AT5G46380, AT5G46390,
AT5G47030, AT5G47090, AT5G47460, AT5G47570, AT5G47590, AT5G47660, AT5G47690, AT5G48175, AT5G48530, AT5G48590, AT5G48710, AT5G48730, AT5G49110, AT5G49138, AT5G49370, AT5G49555, AT5G49560, AT5G49665, AT5G49690, AT5G49700, AT5G49840, AT5G50780, AT5G50830, AT5G50840, AT5G50860,
AT5G51110, AT5G51195, AT5G51440, AT5G51510, AT5G51530, AT5G51540, AT5G51900, AT5G51920, AT5G51960, AT5G51980, AT5G52070, AT5G52220, AT5G52380, AT5G52950, AT5G52960, AT5G53070, AT5G53110, AT5G53260, AT5G53440, AT5G53480, AT5G53800, AT5G53850, AT5G54100, AT5G54300, AT5G54540,
AT5G54870, AT5G54970, AT5G55040, AT5G55060, AT5G55070, AT5G55100, AT5G55131, AT5G55135, AT5G55140, AT5G55210, AT5G55220, AT5G55505, AT5G55508, AT5G55580, AT5G55600, AT5G55610, AT5G55670, AT5G55680, AT5G55855, AT5G56050, AT5G56140, AT5G56520, AT5G56670, AT5G56940, AT5G57070,
AT5G57170, AT5G57200, AT5G57410, AT5G57460, AT5G57480, AT5G57650, AT5G57655, AT5G57760, AT5G58030, AT5G58210, AT5G58480, AT5G58490, AT5G58610, AT5G58680, AT5G58980, AT5G58990, AT5G59060, AT5G59070, AT5G59530, AT5G59770, AT5G59960, AT5G59970, AT5G59990, AT5G60460, AT5G60548,
AT5G60590, AT5G60700, AT5G60820, AT5G60840, AT5G60963, AT5G60964, AT5G61170, AT5G61240, AT5G61340, AT5G61412, AT5G61490, AT5G61620, AT5G61630, AT5G61865, AT5G62080, AT5G62200, AT5G62370, AT5G62650, AT5G62770, AT5G62865, AT5G62900, AT5G62930, AT5G63000, AT5G63010, AT5G63080,
AT5G63085, AT5G63290, AT5G63300, AT5G63380, AT5G63480, AT5G63520, AT5G63550, AT5G63620, AT5G63690, AT5G64090, AT5G64170, AT5G64180, AT5G64320, AT5G64460, AT5G64640, AT5G64670, AT5G64680, AT5G64710, AT5G64730, AT5G65120, AT5G65180, AT5G65220, AT5G65340, AT5G65400, AT5G65440,
AT5G65445, AT5G65495, AT5G65560, AT5G65570, AT5G65615, AT5G65925, AT5G65990, AT5G66440, AT5G66770, AT5G66840, AT5G66860, AT5G67010, AT5G67020, AT5G67090, AT5G67170, AT5G67200, AT5G67220, AT5G67411, AT5G67430, AT5G67510, ATAF2, ATARD2, AtCaN2, AtCDC48C, ATCHX8,
ATE1, ATERDJ3A, ATG10, ATH9, ATL43, ATL63, ATLP-1, ATNTH1, ATOEP16-2, ATPC2, ATPD, ATPUP13, ATRER1C1, ATRPAC42, ATS, AtS40-3, ATSMC2, ATSTE14B, ATSTE24, ATSUV3, ATVPS33, ATXR2, ATZW10, AUG4, AVA-P1,
AVA-P2, AVA-P4, B73, BAM7, BARD1, BBX16, BBX21, BEH4, BET10, BETA-OHASE 1, BETA-UP, BGLU19, BGLU43, BGLU46, BGLU47, bHLH115, BHLH92, BIM2, BIO2, BIOF, BLOS1, BON2, BPA1, BPM4, BPS2,
BRCC36A, BS14A, BSK1, BSK10, BSK11, BSK9, BXL1, bZIP16, BZIP25, BZIP28, BZO2H1, BZO2H3, c-NAD-MDH1, CAF1b, CAK1AT, CAK4, CalS7, CAM3, Cand7, CAP1, CAT5, CAT6, CAT7, CAX2, CAX4,
CBF4, CBL3, CBSX4, CCC1, CCD7, CCMH, CCR1, CCS, CCT1, CDC6, CDF1, CDKC2, CEJ1, CEN2, CER9, CFIM-25, CFM2, CGL1, CGR3, CHI, CHIP, CHR42, CHX20, CIB22, CID13,
CIL, CINV1, CIPK18, CIPK7, CIPK9, CKA1, CKA3, CKB1, CKX3, CKX7, CLC-E, CLE14, CLE42, CLF, CLH1, CLPB3, CLPP6, CLPS3, CLPS5, CLT1, CLUB, CLV1, CNGC10, CNGC18, CNI1,
CNX5, COAD, COL3, COL5, COPT3, COR15A, COS1, COV1, CPB, CPD, cpHsc70-2, CPISCA, CPK15, CPK16, CPK30, CPK34, CPNIFS, CPSF73-II, cPT1, CRCK2, CRF1, CRK24, CRK26, CRK3, CRK39,
CRR3, CRY3, CSD2, CSLB01, CSLG3, CUE1, CW7, CXIP1, CXIP4, CYCA3;2, CYP38, CYP707A3, CYP709B2, CYP71A19, CYP71B21, CYP71B9, CYP76C1, CYP77B1, CYP79F2, CYP97B3, CYP98A3, CYP98A9, CYSB, DAA1, DAR4,
DAU2, DBE1, DBR1, DDB2, DEAR2, DEG14, DEG3, DEG6, DEG9, DEL1, DELTA-OAT, DER2.1, DFO, DGK2, DGK7, DGS1, DHAR3, DHDPS1, DHNAT2, DHS1, DI21, DIN11, DJ1A, DMR6, DOF4.7,
DRB4, DRM2, DRNL, DRP3B, DRS1, DRT100, DRT102, DRT112, DTX35, E1 ALPHA, E2F3, EC1.5, ECP63, ECR1, ECT3, EDA4, EDA9, EDR2, EGY2, EIF2, EIF3B-2, EIF3E, EIF4B1, eIF4E3, EIP9,
ELC, ELF4, ELF4-L4, ELF6, ELF7, ELF9, ELO3, ELP2, emb1379, emb1441, emb1473, EMB1789, emb1796, EMB1873, EMB2219, EMB2261, EMB2369, emb2411, EMB2421, EMB2730, emb2737, EMB2752, EMB2758, EMB2771, EMB3103,
EMB3120, EMB3142, EMB3143, EMB93, EMF2, ENGase85B, ENO1, ENOC, ENODL15, ENODL16, ENODL17, ENODL18, ENODL19, ENODL7, EPC1, EPF2, EPS1, ER-ANT1, ERF10, ERF11, ERF12, ERF3, ERF38, ERF71, ERF9,
ERG28, ERL1, ERL2, ERS1, ESE1, ET2, ETFBETA, EX1, EXL2, EXL3, EXO70B2, EXO70D1, EXO70F1, EXO70G2, EXO70H4, EXO84B, EXP3, EXPB4, EYE, FAC19, FACE2, FAD5, FADA, FAS2, FBA4,
FBS1, FBS4, FC1, FCLY, FD1, FDM1, FDM3, FEI1, Fes1C, FH3, FH4, FH6, FHIT, FHY1, FIP1, FIP2, FIS1B, FKBP15-2, FLA17, FLS6, FLU, FMO GS-OX5, FOLT1, FRI, FRL2,
FRO3, FTRA1, FtsHi1, FU, FUS6, FUS9, FZL, FZR3, GA3OX4, GAD2, GAF1, GAMMA CA2, GAMMA CAL2, GAMMA-H2AX, GAMMA-TIP, GAMMA-VPE, GAPC1, GAPCP-2, GATL2, GAUT3, GC4, GCH, GCL1, GCL2, GCN2,
GDI, GDU4, GEA6, GEK1, GEM, GG1, GGPS6, GH3.1, GH9B1, GH9B18, GH9B5, GH9B6, GH9C1, GIF3, GIK, GIP1, GLCAK, GlcNAc1pUT1, GLIP6, GLT1, GLX1, GMII, GPAT6, GPP1, GPX6,
GR-RBP3, GRF8, GRIK2, GRX4, GS1, GSK1, GSL1, GSTF10, GSTF8, GSTU13, GT2, GTE7, GTE8, GTR2, GulLO1, GulLO4, HA2, HA5, HAG1, HAM1, HAM2, HB-7, HB26, HBP5, HD1,
HDA7, HDA9, HDG12, HDR, HDT4, HEB1, hemb2, HEMC, HEN2, HEXO3, HHP3, HIT1, HIT3, HK5, HKL1, HKL3, HMA5, HMGB4, HOS15, HP6, HPL1, HRD, HRS1, HS1, HSD6,
HSF1, HSF3, HSFA1D, HSFA1E, HSFB2A, HSFB3, HSFB4, HSI2, HSP1, HTB1, HTB11, HTB2, HTR11, HVA22H, HVA22K, HXK2, HXK3, HY5, IAA20, IAA33, IAA7, IAGLU, IAR4, IBR3, ICK3,
ICK5, ICK6, IDH-V, IGMT5, IGPD, ILP1, IMD1, IMD2, IMD3, IMPA-7, IMPL1, IMS1, INO80, IPK2a, IQD22, IQD24, IQD27, IQD5, IREG2, IRX3, ISPF, ITPK1, J11, J20, JAZ6,
JLO, JMJ14, KAT3, KCO1, KCS11, KDTA, KEA4, KLCR1, KNAT4, KNAT7, KOR2, KRP2, KRP6, KT5, KUF1, LACS6, LARP6c, LBA1, LBD11, LBD18, LBD20, LBD22, LBD27, LBD4, LCBK1,
LCBK2, LCR55, LCV1, LCV3, LDOX, LEJ2, LEW3, LFR, LFY, LHCB4.1, LHCB4.2, LHCB6, LOH1, LPA1, LPA2, LPA3, LPPbeta, LRX3, LSF1, LSM1B, LSP1, LST8-1, LSU1, LSU3, LTPG1,
LUL2, LUL3, LUL4, LWD2, LYK4, MAA3, MAB1, MAC5A, MAK10, MAML-4, MAN1, MAP1B, MAP1D, MAP2A, MAP70-2, MAPKKK15, MAPKKK17, MAPKKK18, MAPKKK19, MAPR4, MBAC1, MBD4, MBD8, MBD9, MBF1A,
MBF1B, MBF1C, MC1, MCM10, MCM5, MCM8, MCM9, MDAR1, MDAR6, MED10A, MED22B, MED6, MEE15, MEE29, MEE31, MEE32, MEE48, MEF19, MEF29, MEF8, MEI1, MEMB11, MES9, MET1, MFP2,
MGP3, MGT4, MGT5, MGT6, MGT7, MIF3, MIR158b, MIR162a, MIR172b, MIR404, MIR447a, MIR777, MIR844, MIR848, MKK5, MKP2, MLO10, MLO13, mMDH1, MORF1, MOS2, MOS4, MOS6, MPL1, MRH2,
MRPL11, MS5, mSFC1, MSH7, MSL6, mtLPD1, MTM2, MTO2, MTP11, MUR3, MVD1, MYB101, MYB11, MYB119, MYB12, MYB120, MYB25, MYB3R-3, MYB42, MYB43, MYB51, MYB64, MYBC1, MYC3, NAC004,
NAC006, NAC014, NAC015, NAC032, NAC050, NAC064, NAC065, NAC070, NAC077, NAC086, NAC089, NACA3, NAGK, NAGS2, NAP12, NAP7, NATA1, NBP35, NCED4, NDL1, NDL3, NDP1, NDPK2, NDT2, NEF1,
NEK3, NERD, NET3A, NF-YB11, NF-YB12, NF-YC1, NF-YC13, NF-YC4, NF-YC7, NFD6, NFU2, NHL25, NHL3, NHX5, NHX6, NHX8, NIC2, NIG, NIR1, NMNAT, NMT1, NOF1, NOL, NOXY2, NOXY38,
NPR3, NPX1, NRAMP1, NRAMP3, NRPB2, NRPD2A, NRPD2B, NRT1.1, NS1, NSL1, NTMC2T5.1, NTRA, NTRB, NTRC, NTT, NUDT2, NUDT22, NUDT7, NUDT9, NUDX1, NUDX19, NUDX25, NUP1, OEP6, OFP12,
OGG1, OLEO1, OMR1, ORC6, ORG1, ORS1, OS9, OSM34, OTC, OTP43, OTP85, OVA5, OVA6, P5CS1, PAB2, PAB4, PAB6, PAB7, PABN1, PAD1, PAD2, PAI1, PAKRP1, PAL2, PAO3,
PAP15, PAP21, PAP22, PAP23, PAP24, PAP9, PAPS3, PBD2, PCFS4, PCK2, PCL1, PCN, PDC2, PDC3, PDCB5, pde191, PDE247, PDE312, PDE320, PDE331, PDIL1-4, PDIL5-1, PDLP6, PDLP7, PDS1,
PDV1, PDV2, PDX2, PEP, PERK14, PERK15, PETE1, PEX13, PEX19-2, PEX5, PFC1, PFI, PFK2, PFK5, PFN2, PGL34, PGM, PGP1, PGR3, PGSIP8, PHB3, PHB4, PHOS32, PHOT2, Phox4,
PHR1, PHT1;7, PHT3;1, PHT3;3, PI-4KBETA2, PID2, PIFI, PIN1, PIN6, PIP1;5, PIP5K6, PIPK10, PIPK11, PIRL2, PK1, PK3, PKS2, PLA-I{beta]2, PLC5, PLDEPSILON, PLDP2, PLL1, PLL3, PLS, PME2,
PME3, PME38, PMSR1, PMSR4, PNC1, PNM1, POP1, POR, PP2-A1, PP2-A15, PP2-B1, PP2-B10, PP2-B11, PP2A-2, PPa2, PPa6, PPT2, PRA1.B1, PRA1.B2, PRA1.E, PRA1.F4, PRA7, PREP1, PREP2, PRF1,
PRF3, PRF5, PRHA, PRMT10, PRMT3, PRMT6, PRP39, PRP40C, PRPL28, PRR7, PRS3, PSAD-1, PSAD-2, PSAE-1, PSAE-2, PSAH-1, PSAH2, PSAO, PSAT1, PSB27, PSBO2, PSBW, PSD1, PTAC13, PTAC3,
PTAC6, PTP1, PTR1, PUB17, PUB9, PUM13, PUM20, PUM4, PYE, PYL13, PYL7, PYRB, QC, QKY, QUA1, RAB1C, RABA1c, RABA1g, RABA2b, RABA4B, RABH1a, RABH1c, RAD23A, RAD23B, RAD51C,
RAD52-2, RAD54, RALF23, RALFL25, RALFL33, RAP2.9, RAPTOR1, RARE1, RBL1, RBL10, RBL14, RBP45A, RBR1, RCAR1, RCY1, RDM1, RDUF2, RECA1, RECQ4A, RECQL2, RFC3, RFNR1, RH36, RHA3A, RHA3B,
RHB1A, RIBA2, RIC3, RIC7, RID3, RIE1, RIN1, RIPK, RKF3, RLK902, RLP45, RMA1, RMI1, ROC3, ROD1, ROPGEF12, ROS3, RPA2, RPB5E, RPE, RPL23AA, RPL27AB, RPL3B, RPS10, RPS15AD,
RPS2, RPSAb, RPT2b, RPT4A, RR14, RRP41, RS2Z32, RS31a, RSR4, RSW10, RUG3, RUS1, RUS4, RVE8, SAG21, SAMBA, SAP, SAR1, SARA1A, SAUR23, SBP1, SCL30A, SCL8, SCO2, SDG20,
SDH1-2, SDH2-1, SDH2-2, SDH2-3, SDH4, SDH8, SDHAF2, SDN2, SDP6, SDR5, SDS, SEC15B, SECE1, SEF, SEN2, SFC, SGR9, SHH2, SHOT1, SHV3, SHW1, SIB1, SIGF, SIP1, SIP4,
SIR, SIRANBP, SIRB, SK13, SK16, SK20, SK21, SKdZeta, SKIP, SKIP2, SKIP5, SKIP6, SKOR, SKS1, sks5, SLP1, smB, SMT1, SMT3, SNF7.1, SNOR37-2, SNRK2.1, SNRK2.3, SNRK2.4, SOS5,
SOX, SP1L4, SPHK1, SPL2, SPP, SPPL2, SPPL3, SPPL4, SPPL5, SQE2, SQE3, SQE6, SQS1, SR34b, SRC2, SRO2, SRS2, SSP5, STE1, STL2P, STN8, STT3A, STV1, STY8, SUC1,
SUC5, SUC9, SULA, SULTR3;1, SUS2, SUVH3, SUVR4, SWC2, SWI3B, SWI3C, SYN1, SYNC1, SYNC3, SYP121, SYP122, SYTA, TAF12, TAF15b, TAF4B, TAFII21, TAP38, TAPX, TAR1, TAS1A, TAS1B,
TAS1C, TAS2, TAT3, TBL22, TBL32, TBL37, TBL45, TCP-1, TCP11, TEL2, TERT, TET12, TET13, TEX1, TH1, THY-2, Tic20-I, Tic20-II, TIC21, TIC55-II, TIF3H1, TIL1, TIM, TIM17-1, TIM23-2,
TIM44-1, TIM9, TIP2, TIP3;1, TIR1, TLP11, TLP2, TLP7, TLP8, TMM, TMN1, TMN7, TOC1, TOC159, TOC64-V, TOM22-I, TOM22-V, TOM2B, TOM3, TOM40, TOM5, TOP3A, TOZ, TPK2, TPPG,
TPR8, TPS11, TRH1, TRM10, TRM25, TRN1, TRO, TRP1, TRS120, TRX z, TRXF1, TSK, TSO1, TT5, TTL, TTN1, TUA6, TUB7, TUF, U11/U12-31K, U2AF35B, U6-1, U6-26, UBA1A, UBC20,
UBC32, UBC37, UBC9, UBP17, UBP2, UBP5, UBP7, UBQ10, UCC3, UCP3, UDG4, UGE2, UGE5, UGLYAH, UGP1, UGT71C3, UGT78D2, UGT78D3, UGT85A2, UGT85A5, UGT85A7, UMAMIT1, UMAMIT2, UMAMIT40, UMAMIT43-psi,
UMAMIT44, UMAMIT47, UMAMIT7, UMAMIT9, UNE18, UPL1, UTR1, VAR3, VDAC4, VFB1, VHP2;2, VIK, VIM1, VIP3, VIP4, VIT1, VPS35C, WDR5a, WEE1, WIN1, WOX1, WOX14, WRKY24, WRKY35, WRKY51,
WRKY58, WRKY62, WTF1, WUS, XCT, XDH2, XIA, XID, XIF, XRCC3, XT1, XTH24, XTH8, XW6, XXT3, XXT4, XYL4, Y14, YCF37, YLMG2, YLS8, YSL6, ZAT7, ZCF125, ZEU1,
ZFHD1, ZFP10, ZFP5, ZFP8, ZIP12, ZIP3, ZIP6

Family: AP2EREBP
Product: Integrase-type DNA-binding superfamily protein
GEO sample: GSM1925019
